# endoplasmic reticulum (part 1 of 2)

Organism: Mus musculus
Source: Gene Ontology annotations
Aspect: cellular component
Further genes annotated only to more specific terms: 762
Evidence codes: EXP inferred from experiment; IBA biological aspect of ancestor; IC inferred by curator; IDA direct assay; IEA electronic annotation; IMP mutant phenotype; IPI physical interaction; ISA sequence alignment; ISO sequence orthology; ISS sequence or structural similarity; NAS non-traceable author statement; TAS traceable author statement

The irregular network of unit membranes, visible only by electron microscopy, that occurs in the cytoplasm of many eukaryotic cells. The membranes form a complex meshwork of tubular channels, which are often expanded into slitlike cavities called cisternae. The ER takes two forms, rough (or granular), with ribosomes adhering to the outer surface, and smooth (with no ribosomes attached).

Genes annotated directly (426):
- Aatk: located in, IDA PMID:18691334
- Abca17: located in, IDA PMID:15810880
- Acer1: is active in, IBA | located in, IDA PMID:12783875; IEA; ISO
- Adipoq: located in, IDA PMID:10444069
- Agpat2: is active in, IBA | located in, IDA PMID:16449762; IEA; ISO
- Agpat3: is active in, IBA | located in, IDA PMID:19114731
- Agpat4: located in, IDA PMID:24333445
- Agr2: is active in, IBA; IEA | located in, IDA PMID:19359471; IEA; ISO
- Ahcyl1: located in, EXP PMID:16527252; IEA; ISO
- Aimp1: located in, EXP PMID:17525271; IEA
- Akap1: located in, EXP PMID:10352013; IEA
- Aldh3a2: located in, IDA PMID:17510064; ISO
- Ankrd13c (ankyrin repeat domain 13c): colocalizes with, IBA; ISO | located in, IEA; ISO
- Ano9: located in, EXP PMID:36330924; IDA PMID:36520003; IEA; ISO
- Aoc3: is active in, IBA | located in, ISO | part of, IEA
- Aph1a (aph1 homolog A, gamma secretase subunit): located in, NAS PMID:15274632; ISS; IEA; ISO
- Aph1b: located in, NAS PMID:15274632
- Apob: located in, IDA PMID:12072432
- Aqp11: located in, IDA PMID:16107722; IDA PMID:21118806; IMP PMID:24854278; IEA; 1 more
- Aqp5: located in, IDA PMID:16107722
- Arb2a: located in, IDA PMID:29311329; IEA; ISO
- Arcn1: located in, IDA (part of melanocyte) PMID:20502676
- Arl6ip1: located in, IDA PMID:18684713; IEA; ISO
- Arxes1: located in, IDA (part of adipocyte) PMID:21177646; IDA (part of preadipocyte) PMID:21177646
- Arxes2: located in, IDA (part of adipocyte) PMID:21177646; IDA (part of preadipocyte) PMID:21177646
- Asb11 (ankyrin repeat and SOCS box-containing 11): is active in, ISO | located in, ISS; IEA; ISO
- Atf6: located in, NAS PMID:14559994; IEA; ISO
- Atl1 (atlastin GTPase 1): located in, ISS; ISO; IEA
- Atp1a2 (ATPase, Na+/K+ transporting, alpha 2 polypeptide): is active in, IDA PMID:21731499
- Atp2a2: located in, IDA PMID:23395171; IEA; ISO; ISO PMID:30188326
- Atp2a3: located in, IDA PMID:12119294; IEA; ISO
- Atp2b2: located in, IDA PMID:17234811
- Atp4b: located in, ISO PMID:7762614
- Bak1: located in, IDA (part of fibroblast) PMID:12847083
- Bax (BCL2-associated X protein): located in, IDA (part of fibroblast) PMID:12847083; IEA; ISO
- Bche: located in, IDA PMID:8651510
- Bcl2: located in, IDA (part of brain) PMID:8030757; IDA (part of brain venous system) PMID:8030757; IEA; ISO
- Bcl2l1: located in, IDA PMID:26582200
- Bet1: located in, ISO | part of, ISS
- Bscl2: located in, IDA (part of neuron) PMID:18585921; IDA (part of preadipocyte) PMID:23458123
- Calr: is active in, ISO | located in, IDA PMID:12676993; IDA PMID:14517290; IDA PMID:15131110; IDA PMID:15977177; 11 more
- Calu: is active in, IBA | located in, IDA PMID:9218460; IEA; ISO
- Caml: located in, ISO; ISS; IEA
- Cant1: located in, ISO PMID:12167635
- Canx: located in, IDA PMID:12646573; IDA PMID:14525949; IDA PMID:15152008; IDA PMID:15184384; 18 more
- Casp12: located in, IDA PMID:10638761; TAS PMID:14561754; ISO
- Catsper3: located in, IDA (part of testis) PMID:17662146
- Cav1: located in, IDA (part of liver) PMID:10787428; ISS; IEA; ISO
- Cav3 (caveolin 3): located in, IEA; ISO PMID:22792322
- Cavin1: located in, IDA PMID:30188967; IEA
- Ccdc47: located in, IDA PMID:17204322; IEA; ISO
- Cd74: located in, IDA PMID:11854359
- Cdkal1: is active in, IBA | located in, IDA (part of type B pancreatic cell) PMID:21151568
- Cds1 (CDP-diacylglycerol synthase 1): located in, IDA PMID:16023307; IEA; ISO
- Cds2: located in, IDA PMID:16023307; NAS PMID:16023307; IEA; ISO
- Cers1: is active in, IBA | located in, IDA PMID:16951403; ISS; IEA; ISO
- Cers3: is active in, IBA | located in, IDA PMID:22038835
- Cers4: is active in, IBA | located in, IDA PMID:12912983
- Cers5: is active in, IBA | located in, IDA PMID:12912983
- Cers6: is active in, IBA | located in, IDA PMID:15823095
- Ces1d (carboxylesterase 1D): is active in, IBA | located in, TAS PMID:10518925; IDA PMID:30862682; ISO
- Ces1e: is active in, IDA PMID:19723663; IBA | located in, ISO
- Chi3l1 (chitinase 3 like 1): located in, IDA PMID:21546314; IEA
- Cib1: located in, ISO; ISS PMID:10366599
- Cideb (cell death-inducing DNA fragmentation factor, alpha subunit-like effector B): is active in, IDA PMID:23297397
- Cidec (cell death-inducing DFFA-like effector c): located in, EXP PMID:20089860; IEA
- Cisd2: located in, IEA; ISO; ISO PMID:17376863
- Ckap4: located in, IDA PMID:14645249; ISO; IEA
- Cldn10: located in, EXP PMID:19383724; IDA PMID:19383724; IEA
- Clgn: located in, IDA (part of spermatid; part of testis) PMID:10495883; IEA; ISO
- Cln8: is active in, IBA | located in, IDA PMID:19941651; ISS; IEA; ISO
- Clstn3: is active in, IDA PMID:31043739
- Cnbp: located in, IDA PMID:7896269; IEA
- Cnpy3: located in, EXP PMID:17998391; IEA
- Cnr2: located in, ISO | part of, IEA
- Col26a1 (collagen, type XXVI, alpha 1): located in, IDA PMID:12221002
- Cpeb4: located in, IDA PMID:20937770; IEA
- Cpt1c: located in, IDA PMID:25751282; IDA PMID:30135643; IEA; ISO
- Crabp2: located in, IEA | part of, IDA PMID:27609837
- Creb3l1: located in, IDA PMID:15665855; IDA PMID:19767743; ISO
- Creb3l4: located in, IDA PMID:15938716; IEA; ISO
- Creg2: located in, IDA PMID:12408961
- Creld2: located in, IDA PMID:19615339; ISS; IEA; ISO
- Crhr2: located in, EXP PMID:19246489; IEA
- Crtap: is active in, IBA | located in, IDA (part of chondrocyte) PMID:17055431; IEA; ISO
- Cst7: is active in, IBA | located in, IMP PMID:15212960; IEA; ISO
- Cubn: located in, IDA (part of early embryonic cell (metazoa); part of 4-8 cell stage embryo) PMID:15616221; IDA (part of early embryonic cell (metazoa); part of compacted morula) PMID:15616221
- Cyb561d2: located in, IDA PMID:17938141
- Cyb5a: located in, IDA PMID:31006538; ISO
- Cyb5r4: is active in, IBA | located in, IDA PMID:15131110; IEA; ISO
- Cybc1: is active in, IDA PMID:31862710 | located in, ISS; IEA; ISO
- Cyp17a1: is active in, IDA PMID:26819663
- Cyp19a1: is active in, IDA PMID:8440194; IBA | located in, IEA; ISO
- Cyp2e1 (cytochrome P450, family 2, subfamily e, polypeptide 1): located in, IDA PMID:16223484
- Cyp2j6: located in, IDA (part of blood vessel endothelial cell) PMID:19801493; IDA (part of artery smooth muscle) PMID:19801493
- Cyp2j9: located in, IDA (part of blood vessel endothelial cell) PMID:19801493; IDA (part of arterial system smooth muscle) PMID:19801493
- Dbndd2 (dysbindin domain containing 2): is active in, IDA PMID:18096156
- Ddrgk1: is active in, IDA PMID:37795761 | located in, IDA PMID:21494687; ISS; IEA; ISO
- Ddx41: located in, IDA PMID:21892174
- Derl1: located in, IDA PMID:19509052; ISO; ISS; IEA
- Derl2: located in, IDA PMID:19509052; IEA; ISO
- Dgat2: located in, IDA PMID:19049983; IDA PMID:24953780; IEA; ISO
- Dlg4: located in, IDA (part of cerebellum) PMID:16814779
- Dnajb9: located in, IDA PMID:11836248; IEA; ISO
- Dnajc1: located in, IDA PMID:12065409
- Dnajc10: located in, IDA PMID:12446677; IEA; ISO; ISO PMID:12411443
- Dnajc3: is active in, IBA | located in, IDA PMID:25329545; IEA
- Dpm2 (dolichyl-phosphate mannosyltransferase subunit 2, regulatory): is active in, IBA | located in, ISO PMID:9724629
- Drd1: located in, IDA PMID:24550737
- Eef1d: colocalizes with, ISO
- Eif2ak3 (eukaryotic translation initiation factor 2 alpha kinase 3): is active in, ISO | located in, IDA PMID:11430819; IDA PMID:14517290
- Eif2b2: is active in, ISO
- Elavl1: part of, IDA PMID:27609837
- Emc1: located in, IDA (part of enterocyte) PMID:25009997; IEA
- Emid1: located in, IDA PMID:12221002
- Entpd5: located in, EXP PMID:10369669; IEA | part of, IDA PMID:21074248
- Ero1a: is active in, IMP PMID:28106121 | located in, IEA; ISS; ISO
- Erp29: is active in, IBA | located in, IEA; ISO; ISO PMID:9037184
- Ext2: located in, IDA PMID:10639137; IEA; ISO
- Fa2h: is active in, IBA | located in, IDA PMID:15658937
- Faf2 (Fas associated factor family member 2): is active in, ISS; IBA; ISO | located in, ISO; ISS; IEA
- Faim2: located in, IDA PMID:26582200
- Fam20a: located in, IDA PMID:22900076; IEA
- Fbxw15: located in, IDA PMID:18094359; IEA
- Fbxw7: located in, IDA PMID:11735228
- Fcgbp: is active in, IDA PMID:34126068
- Fibin (fin bud initiation factor homolog (zebrafish)): located in, IDA PMID:21615908; IEA
- Fkbp10: is active in, IBA | located in, IDA (part of fibroblast) PMID:24777781; ISO; IEA
- Fkbp7: located in, IDA PMID:9806833; IEA
- Fkbp9: is active in, IBA | located in, IDA PMID:10524204; IEA
- Fmn2: located in, IDA PMID:23439682; IDA PMID:28992324
- Fndc3b: located in, IDA (part of fibroblast) PMID:19138685
- Fndc4: located in, IDA PMID:12384288
- Fndc5: located in, IDA PMID:12384288
- Fos: located in, IEA; ISO | part of, IDA PMID:26475860
- G6pc1: is active in, IMP PMID:33359667; IDA PMID:8407995; IBA | located in, IDA (part of liver) PMID:10787428
- G6pc2: is active in, IBA | located in, IDA (part of liver) PMID:10787428; IEA
- G6pc3: is active in, IDA PMID:15661744; IBA | located in, IDA (part of liver) PMID:10787428; IEA; ISO
- Ganab: located in, TAS PMID:9148925; ISS; IEA; ISO
- Gask1a: located in, IDA PMID:30188967; IEA
- Gba1: located in, IDA PMID:27789271
- Get1: located in, ISO PMID:27458190
- Ghdc: located in, IDA PMID:11735219; IEA
- Gimap1: is active in, IBA | located in, IDA PMID:11814688; ISO
- Gimap8: is active in, IBA | located in, EXP PMID:16088918; IEA
- Gja1 (gap junction protein, alpha 1): located in, EXP PMID:18079109; EXP PMID:20940304; IEA
- Glrb: located in, ISA PMID:17145751
- Gpat3: is active in, IBA | located in, IDA PMID:17170135; IEA; ISO
- Gpat4: is active in, IBA | located in, IDA PMID:16449762; IEA; ISO
- Gria1: located in, IDA (part of cerebellum) PMID:16814779
- Gria2: located in, IDA (part of cerebellum) PMID:16814779
- Grik5: located in, IDA PMID:16814779
- Grin1: located in, IDA (part of cerebellum) PMID:16814779
- Grin2a: located in, IDA (part of cerebellum) PMID:16814779; IEA
- Grina: located in, IDA PMID:22240901
- Grn: located in, IDA PMID:27789271; IEA; ISO
- Gsg1: located in, IDA PMID:18325338
- Gusb: is active in, IDA PMID:19723663 | located in, IEA
- H13: located in, IDA PMID:12972007; IDA PMID:16730383; IEA; ISO
- H6pd: is active in, IMP PMID:18222920; IBA | located in, IEA
- Hax1: located in, IDA PMID:10760273; IEA; ISO
- Herpud1: located in, IDA PMID:15147274; IEA; ISO; ISO PMID:23444373
- Hhatl: is active in, IBA | located in, IDA PMID:18081866
- Hsd11b1: is active in, IDA (part of kidney cell; part of metanephros) PMID:8940387
- Hsd17b10: located in, IDA PMID:15962010
- Hsd17b3: is active in, IDA PMID:23183177; IBA | located in, ISS; IEA; ISO
- Hsd17b6 (hydroxysteroid (17-beta) dehydrogenase 6): is active in, IDA PMID:10537158
- Hsd17b7: located in, IDA PMID:12829805
- Hsd17b8: is active in, IDA PMID:9712896
- Hsd3b1: is active in, ISO PMID:7608280 | located in, ISO
- Hsp90b1: is active in, IBA | located in, IDA PMID:10444069; IDA PMID:12135983; IEA; ISO; 1 more
- Hspa5: located in, IDA PMID:12646573; IDA PMID:12826667; IDA PMID:14960307; IDA PMID:15294975; 14 more
- Htt: located in, IDA PMID:25738228; ISO; IEA
- Hyal3: located in, IDA PMID:18234732; IEA
- Ifi47: located in, TAS PMID:11457893
- Ifitm3: located in, IDA PMID:20064371
- Igll1: located in, EXP PMID:29907570; IEA
- Igtp: is active in, IDA PMID:9099712 | located in, EXP PMID:18765738; IEA
- Ikbip: located in, ISO; ISS PMID:15389287
- Il24: located in, EXP PMID:18708357; IEA
- Inpp5k: is active in, IBA | located in, IDA PMID:22247557; IDA PMID:22751929; ISS; IEA; 2 more
- Insig1: is active in, IBA | located in, TAS PMID:12242332; IEA; ISO
- Irag2: located in, IDA PMID:8798562
- Irgm1: located in, TAS PMID:11457893
- Itga5: located in, IDA PMID:12189152
- Itpr1: located in, TAS PMID:1648733; IDA PMID:24374158; IDA PMID:25368151; IEA
- Itpr2: located in, IDA PMID:15632133; IEA
- Jph1: located in, IDA PMID:10949023
- Jph3: located in, IDA PMID:16809425
- Kcnma1: located in, IDA PMID:17303127
- Kcnq1: colocalizes with, ISS; ISO | located in, ISS; IEA; ISO
- Kdelr1: is active in, IBA | located in, IDA PMID:24191021; IEA; ISO PMID:19474315
- Kdelr2: is active in, IBA | located in, IEA; ISO PMID:19474315
- Kdsr: located in, IEA; ISO PMID:15364918
- Keap1: located in, IDA PMID:14517290
- Kifap3: located in, IDA (part of photoreceptor inner segment) PMID:19384852
- Ksr1: is active in, IBA | located in, ISO PMID:22572157
- Ktn1: located in, IDA PMID:11486041; ISO
- Lclat1: is active in, IBA | located in, IDA PMID:15152008; IEA; ISO
- Lctl: located in, IDA PMID:12084582
- Ldah: located in, EXP PMID:23525007; ISS; IEA; ISO
- Lpcat1: is active in, IBA | located in, IDA PMID:16704971; IEA; ISO
- Lpcat2: is active in, IBA | located in, IDA PMID:17182612; IEA; ISO
- Lpcat4: is active in, IBA | located in, IEA; ISO PMID:18458083
- Lpin1: is active in, ISO | part of, IDA PMID:26475860
- Lrat: located in, IDA PMID:28758396
- Lrba (LPS-responsive beige-like anchor): located in, IDA PMID:11254716
- Lrp2: located in, IDA (part of early embryonic cell (metazoa); part of 4-8 cell stage embryo) PMID:15616221; IDA (part of early embryonic cell (metazoa); part of compacted morula) PMID:15616221; IDA (part of endodermal cell; part of primitive endoderm) PMID:15616221
- Lrp5: located in, EXP PMID:12581525; IEA; ISO
- Lrp6: located in, EXP PMID:12581525; IEA
- Lrrc8c: located in, IDA PMID:15184384
- Lrrk2: located in, IDA PMID:17120249; IEA; ISO
- Lynx1: located in, EXP PMID:25193667; IEA
- Map2k1: located in, IEA; ISO PMID:22572157
- Mboat4: located in, IDA PMID:24045953
- Mesd: is active in, IDA PMID:12581525 | located in, IEA; ISO
- Mest: located in, IDA PMID:18644838; IDA PMID:21375506
- Mettl9: is active in, ISS; IBA; IEA; ISO | located in, ISS; IEA
- Mgat4d: is active in, IBA | located in, IDA PMID:20805325
- Minar2: is active in, IDA PMID:32954300 | located in, ISS; ISO
- Mlc1: is active in, IBA | located in, IDA PMID:15367490; ISS; IEA; ISO
- Mmel1: located in, IDA PMID:10542292
- Mogat1: located in, IDA PMID:12077311
- Mogat2: located in, IEA; ISO PMID:12621063; ISO PMID:14966132
- Mr1: located in, IEA; ISO PMID:21190736
- Msrb3: located in, IEA; ISO; ISS PMID:14699060
- Mtdh: located in, IDA PMID:14980505; ISS; IEA; ISO
- Mttp: is active in, IBA | located in, EXP PMID:17312007; EXP PMID:17635917; IDA PMID:33168624; IDA PMID:17635917; 2 more
- Myo5a: colocalizes with, ISO
- Myoc: located in, IDA PMID:23629661; IEA
- Mzb1: located in, EXP PMID:19805154; IEA
- Nat8: located in, ISO; ISA PMID:11397015
- Nat8f1: located in, ISO; ISA PMID:11397015
- Nat8f2: located in, ISO; ISA PMID:11397015
- Nat8f3: located in, ISO; ISA PMID:11397015
- Nat8f5: located in, ISO; ISA PMID:11397015
- Naxd: located in, IDA PMID:24611804
- Ncstn: located in, IDA PMID:12646573; NAS PMID:15274632; IDA PMID:21187406; ISS; 2 more
- Necab3 (N-terminal EF-hand calcium binding protein 3): is active in, IBA | located in, IDA PMID:10833507; IDA PMID:14697346; IEA
- Nenf: is active in, IBA | located in, IDA PMID:31536960; IEA; ISO
- Nfe2l1: located in, IDA PMID:29400713
- Nlrp3 (NLR family, pyrin domain containing 3): located in, EXP PMID:23502856; IEA
- Notch1: located in, IDA PMID:24667410
- Notch4: located in, IDA PMID:24667410; IEA
- Nox4: located in, ISS; ISO; IEA
- Nrros: located in, IDA PMID:24739962
- Nrxn1 (neurexin I): located in, IDA (part of hippocampal pyramidal neuron; part of neuronal cell body) PMID:19036990
- Nsdhl: is active in, IBA | located in, IDA PMID:14506130; IEA; ISO
- Nucb2: located in, IDA PMID:10915798; IEA
- Ofcc1: located in, IDA PMID:19766735
- Olfm1: located in, IDA PMID:17265465; IDA PMID:22923615; EXP PMID:9473566; IEA
- Otof: located in, IDA PMID:27458190
- P2ry13: located in, IDA PMID:16336229; IDA (part of enterocyte; part of intestine) PMID:19359471
- P3h1: is active in, IBA | located in, IEA; ISO; ISO PMID:15044469
- P4hb: is active in, IBA; ISO | located in, IDA PMID:14622145; IDA PMID:15767459; IDA PMID:15767678; IDA PMID:18094359; 8 more
- Papolb: located in, IPI with Gsg1 PMID:18325338
- Park7: located in, IDA PMID:22555455; IDA PMID:31536960; IEA; ISO
- Pcdha1 (protocadherin alpha 1): located in, IDA PMID:11401448
- Pcdha2: located in, IDA PMID:11401448
- Pcdha4: located in, IDA PMID:11401448
- Pck1: is active in, IDA PMID:19458124; ISO | located in, ISS; IEA; ISO
- Pcsk9: located in, IDA PMID:23580231; ISS; IEA; ISO
- Pdcl2 (phosducin-like 2): is active in, IDA (part of male germ cell; part of testis) PMID:36278277 | located in, IDA PMID:36278277; IEA
- Pde2a: located in, IDA PMID:19632989
- Pde3b: located in, IDA PMID:10952971
- Pdia3: is active in, IBA; ISO | located in, IDA PMID:9493907; ISS; IEA; ISO
- Pdia4: is active in, IBA | located in, IDA PMID:24239381; IDA PMID:35353806; IDA PMID:9493907; IEA; 1 more
- Phex: located in, IDA (part of osteoblast) PMID:11811562
- Pigg: located in, ISO PMID:15632136
- Pigp: is active in, IBA | located in, IDA PMID:11331941
- Pink1: located in, IDA PMID:31536960; ISO; IEA
- Pkd1: located in, IDA PMID:25405894; IEA
- Pkd2: located in, TAS PMID:10913159; IMP PMID:12640140; IDA PMID:16192288; IDA PMID:25405894; 3 more
- Pkd2l1: located in, IDA PMID:15548533
- Pkhd1: located in, IDA PMID:28729032; IEA
- Pla2g12a: located in, IDA PMID:11278438
- Pla2g4a: is active in, IBA | located in, IDA PMID:17293613
- Plaat3: located in, IDA PMID:18614531; IDA PMID:33854238
- Pld4: located in, IDA PMID:21085684
- Plod3 (procollagen-lysine, 2-oxoglutarate 5-dioxygenase 3): is active in, IBA | located in, IDA PMID:16447251; IEA; ISO
- Pnldc1: is active in, IBA | located in, IDA PMID:27515512; IEA; ISO
- Pnpla7: is active in, IBA | located in, IDA PMID:18086666; IDA PMID:22326266
- Pomgnt2: is active in, IBA | located in, ISS; IEA; ISO; ISO PMID:23929950
- Porcn: is active in, IBA | located in, IDA PMID:24798332
- Ppp1r15a: is active in, IBA; ISO | located in, ISO
- Prap1: located in, IDA PMID:33168624; IEA
- Prdx4: is active in, IBA | located in, IDA PMID:21835919; ISS; IEA; ISO
- Prkcsh: located in, TAS PMID:9148925; IEA; ISO
- Prkn: is active in, IBA | located in, EXP PMID:11122330; IEA; ISO
- Prl2c2: located in, IDA (part of neuroblast (sensu Vertebrata)) PMID:16876275; IEA
- Prnp: located in, IDA PMID:11756421
- Prss56: located in, IDA PMID:21532570
- Prxl2b: located in, IDA (part of motor neuron; part of ventral root of spinal cord; part of glial cell; part of spinal cord; part of dorsal horn of spinal cord) PMID:18006499
- Psen1: located in, IDA PMID:10854253; IDA (part of brain) PMID:19376115; ISO; ISS; 1 more
- Psen2: located in, IDA (part of brain) PMID:19376115; ISS; ISO
- Psenen: located in, NAS PMID:15274632; ISS; IEA; ISO
- Psmg1: is active in, IBA | located in, IEA; ISS; ISO
- Ptp4a1: located in, EXP PMID:10747914; IEA; ISO
- Ptpn1: is active in, IBA | located in, NAS PMID:21216966; IEA; ISO
- Qsox1: located in, ISO PMID:12176051
- Rab1a: is active in, IBA; IEA; ISO | located in, ISS; IEA; ISO
- Rcn3: is active in, IBA | located in, IDA PMID:26252542; IEA; ISO
- Reep1 (receptor accessory protein 1): located in, EXP PMID:24668814; ISS; IEA; ISO
- Reep5 (receptor accessory protein 5): located in, IDA PMID:34338405; ISO
- Resp18: is active in, IBA | located in, IDA PMID:7988462
- Retreg1: located in, IDA PMID:34338405; IEA; ISO
- Retreg2: located in, IDA PMID:34338405; IEA
- Retreg3: located in, IDA PMID:34338405; IEA
- Rhbdf2 (rhomboid 5 homolog 2): located in, ISO PMID:29897333
- Ric3: is active in, IBA | located in, IDA PMID:19812337
- Rnf115: is active in, IBA; IEA; ISO | located in, ISS; IEA
- Rnf128: is active in, IBA | located in, IDA PMID:12705856
- Rnf185: is active in, IBA | located in, IEA; ISS; ISO
- Rrs1: located in, IDA PMID:19433866
- Rsad2 (radical S-adenosyl methionine domain containing 2): is active in, IBA | located in, ISS; IEA; ISO | part of, IDA PMID:23160199
- Rtn1: located in, IDA PMID:12036513; IEA; ISO
- Rtn4: located in, IDA PMID:12225863; IDA PMID:31006538; IEA; ISO
- Sar1a: located in, IDA PMID:14728599; ISO
- Saysd1: is active in, IDA PMID:37419030; IBA; IEA; ISO
- Scd2: located in, IDA PMID:10716735; ISO
- Scp2: located in, EXP PMID:11003606; IDA PMID:11003606; IEA
- Sdf2l1 (stromal cell-derived factor 2-like 1): located in, IEA; ISO; ISA PMID:11278416; ISO PMID:23444373
- Sec13: located in, ISO PMID:19966784
- Sec61b: located in, IDA PMID:23093945; IDA PMID:23439682; IEA; ISO
- Selenom: located in, IDA PMID:11839807; IEA
- Selenon (selenoprotein N): is active in, IMP PMID:28106121
- Selenot: located in, IDA PMID:23913443
- Serpinh1: is active in, IBA | located in, IDA (part of chondrocyte) PMID:21606205; IEA; ISO; ISO PMID:23269685
- Sez6: is active in, IBA | located in, IDA (part of cerebellum) PMID:16814779; IEA
- Sez6l: is active in, IBA | located in, IDA (part of cerebellum) PMID:16814779; IEA
- Sez6l2: is active in, IBA | located in, IDA (part of cerebellum) PMID:16814779; IEA
- Sgms1: located in, TAS PMID:14976195
- Sgpl1 (sphingosine phosphate lyase 1): is active in, IBA | located in, IDA PMID:28165339; IEA; ISO
- Sgpp1: located in, IDA PMID:12235122
- Sh3glb1: located in, IC PMID:12456676
- Shisa2: is active in, IBA | located in, IDA PMID:17481602
- Shisa5: is active in, IBA | located in, IDA PMID:12135983
- Sil1: is active in, IBA | located in, IDA (part of Purkinje cell) PMID:16116427; IEA; ISO
- Sirt6: is active in, ISS; IEA; ISO | located in, EXP PMID:23552949; IEA
- Slc10a7: located in, ISS; ISO; IEA
- Slc27a1: located in, IDA PMID:15496455; IMP (part of fibroblast; part of adipocyte) PMID:23024797
- Slc27a2: located in, IDA (part of liver) PMID:12048192; TAS PMID:15464426; ISO
- Slc27a4: located in, IDA PMID:15496455; IDA PMID:17062637; IDA (part of muscle cell) PMID:21750264; IMP (part of fibroblast; part of adipocyte) PMID:23024797; 2 more
- Slc27a5: located in, TAS PMID:15464426; IEA; ISO
- Slc27a6: located in, TAS PMID:15464426
- Slc35b4: located in, ISO | part of, IEA
- Slc35d1: located in, IDA PMID:17952091
- Slc35d3 (solute carrier family 35, member D3): located in, IDA PMID:24550737
- Slc39a6: located in, IDA PMID:11891044
- Smo: located in, IDA PMID:35353806
- Smpd4: located in, IDA PMID:25180167; ISO; ISS PMID:16517606
- Snx10: located in, IDA PMID:22174188; IEA; ISO
- Spast: colocalizes with, ISS; ISO | located in, IEA; ISO
- Spg11: is active in, IDA PMID:37871017
- Sphk2: located in, IDA PMID:16118219; IEA
- Srd5a1 (steroid 5 alpha-reductase 1): is active in, ISO PMID:29082129
- Srd5a2: is active in, ISO PMID:29082129
- Srpx: located in, IDA PMID:19368996
- Ssr1: is active in, IBA | located in, IDA (part of fibroblast) PMID:21795745; IEA; ISO

Identifier: GO:0005783
Synonyms: ER
Parent terms: is a intracellular membrane-bounded organelle; part of cytoplasm; part of endomembrane system
Child terms with annotated genes: endoplasmic reticulum lumen (146); smooth endoplasmic reticulum (37); rough endoplasmic reticulum (66); sarcoplasmic reticulum (86); endoplasmic reticulum quality control compartment (17); endoplasmic reticulum exit site (35); perinuclear endoplasmic reticulum (28); endoplasmic reticulum subcompartment (1273); endoplasmic reticulum protein-containing complex (144)
